UTERUS
Homo sapiens, Enrichr library TISSUES Curated 2025

Set type: genes or proteins expressed in a tissue or cell type
Resource: https://tissues.jensenlab.org/Search

Genes (1935):
PYROXD2, CAPN3, MFAP2, PARP10, WSB2, ZNF600, DAAM1, JAM3, TIPIN, PRMT1, HEBP1, TARS1, UBE2K, IFITM3, ZNF493, ATP8B2, CLPTM1, KCNH6, STRA6, KLK13, NR3C1, BARX1, ANKRD17, ABCF3, MRPL15,
CLUH, RTF1, CALML4, NUS1, TAF2, HSPE1, PTRH2, SLMAP, PPRC1, RCC1L, PRELID1, CHST14, SERP1, PRKRIP1, KLK10, TRIM27, EXOC5, ZFYVE26, MRPL43, KDELR3, MYADM, OIP5, KDM2A, RBM25, MIA3,
TGOLN2, ALDH7A1, NBAS, STK24, TMEM42, GALP, SF3B6, RRBP1, PIBF1, EIF5AL1, HNRNPAB, RPN1, MCCC2, STARD9, PRELID3B, DHDH, COG4, ELAPOR1, SMTN, ARHGAP21, MTFR1L, ANP32E, RAB4A, ZC3HAV1, ZNF606,
PEPD, COTL1, DEPDC1, LIN7C, CNRIP1, HSPB1, PRPF39, PHKB, ERCC8, PLA2G4C, HEXIM2, RC3H2, CLCNKB, SHARPIN, LRRC57, TEPSIN, AHCYL2, ALDH18A1, DDR2, KRTAP3-2, SPPL2A, ESRRA, RABL2B, ORC6, MMUT,
IFI27L2, LMBR1L, DOCK9, NFKB1, DPY19L4, GKN1, MAFF, CYP1A1, CHCHD3, PRR5L, RPRM, ARFIP1, AK2, SETDB1, DCAF10, RACK1, ZBTB4, SKA1, MAN2C1, SERPINB1, ZNF821, RNF44, PUM3, KLHL5, TRMT6,
MCM4, CDC23, TTC4, APOBEC3B, HDAC7, TJP1, TXN2, BORCS7, FNBP1, PGAM5, RAD51D, TRAF7, GTF2IRD2B, GATA5, FBXW2, SLC35E2B, USP48, ZNF385A, MTIF3, KIF20B, TUBB4B, RNF187, TRAF3IP2, MRPS35, ZNF639,
GRTP1, RCC2, CAPZA1, GPATCH4, USB1, TP53BP2, PROSER3, KHDC1L, RAB23, PNPLA4, MITF, FBXO38, BSDC1, GNB4, DCTD, RYR3, PARS2, PRPSAP2, RHNO1, ZBTB35, CXADR, GPATCH2, LMAN2L, BCO2, UBXN6,
DNALI1, KCTD9, POLR2I, MSTO1, LOC112694756, UPK3B, SLC30A6, ILK, ZNF655, ZNF558, PRIMPOL, JUN, HINT1, SCAND3, KMT5B, HSF2BP, TRIP6, TAGLN2, CCNK, TBPL1, SLC30A9, STARD13, SLC18A2, NCR3LG1, LYAR,
LRRTM3, FCSK, L3MBTL1, HIP1, MBOAT1, ALDOC, SPATS2, GRN, CEP295, PLCXD3, QRICH1, ZNF440, FBXL5, STRIP1, MTFP1, GDF10, FBXO42, ENY2, SELENOF, DENND6A, TICRR, MTERF1, FADS2, ZNF444, RAB5A,
RRAS, TBC1D22B, DDX24, H2AZ1, TMEM43, ECSCR, ERBIN, SLC19A1, VCPIP1, SCML2, LMBRD2, ZNF175, UQCRC2, NDUFB4, THADA, H2BC5, LYSMD1, PRICKLE2, ATG101, SLC25A11, MRGBP, TMEM167B, GAS6, TXNIP, BAZ1A,
MKNK2, PDAP1, CXCL12, TOMM22, CACTIN, SNRPN, KIAA0753, RPLP0, APTX, PRRC2A, DR1, ERCC6L, BCAT1, POMT1, ZNF343, MAP4K2, GRK6, KCNN4, MIGA1, PTGFR, NXT1, TNFRSF12A, PIDD1, RHOT1, PDLIM7,
DNPEP, CLPB, RNF111, NCK1, EHHADH, ABL2, KAT8, ARHGAP12, OAS1, LDLRAP1, NUP188, NENF, SHKBP1, DOCK5, NR2F6, TPGS2, FRMD6, ACO1, CPT2, PDPR, MSRA, SSNA1, VPS51, DEPP1, NUDT22,
AP2A1, INTS1, SORBS3, SSRP1, ENO1, SLC29A3, PHF20L1, VPS35L, FAM50B, COL1A2, ATP5F1A, PSMG3, MRNIP, EHMT2, SFI1, GNB1, SLC39A8, TNNT2, TMEM196, RASD2, IGFBP4, IPO11, NEK1, WWTR1, ALPP,
ALDH1L2, TENM4, ORC3, RPL22, SYDE1, FBXO30, NUP37, FAM111A, ANO1, HTR2B, RPS3A, ZFAND6, GNAO1, TBC1D9B, IFI44L, NKAPD1, NR2F1, CXXC1, NLRP1, LTBP3, CENPT, KCNH8, NPNT, ZC2HC1C, SEC23B,
PELO, VCL, MARCHF5, LRRC59, SGO1, TIA1, TAF1D, GLCCI1, PAX8, DZIP3, REEP4, ZC3H18, PEX26, GLYAT, ASB9, MGA, OLFML2B, RHPN2, IFRD2, GABPB2, ALPG, LZIC, B4GALT2, PAQR7, XRCC5,
DCAF4, ARHGAP11A, FGFR1OP2, PCM1, GAS2L3, LRRC47, RPS13, ITM2B, ACTN4, RIPOR1, IFIH1, ZSCAN21, ANKRD13D, MCM3, VWA5A, RAB24, TNS2, ZCCHC17, MAP7D1, OGN, GNG7, TPM3, PAFAH1B3, FBXO3, DLX4,
CNIH4, NUSAP1, VARS2, ZNF28, PLEKHM1, ITGA11, KLF4, FNBP4, PODN, CDK9, TRMT13, FRS2, CIB1, HDAC8, CCDC80, TTYH2, THAP3, TMTC3, CCDC90B, NCDN, UCHL5, CRYM, CHD8, SEPTIN7, COL6A2,
ZC3H4, NDUFA11, SPDL1, TOM1L2, IMMT, CDC42, CHORDC1, FOXI2, HMCES, LARP1, PHRF1, FXYD7, FAM32A, DGLUCY, GEMIN5, DNAJC21, FNDC3A, PGR, JCAD, MCM5, SCO1, S100A4, MTO1, SPX, SLC12A6,
ATXN7L3B, RBFOX2, SREK1IP1, SYPL2, POLR3K, PGBD2, LSM8, FARSA, CNN2, OSBPL5, HERC6, LUC7L2, ACO2, SH3D19, ASB8, PLXND1, TMEM126A, LIN54, NKAP, JMJD8, TMT1A, ANXA8L1, COL6A3, CD33, ATP2C2,
POLA2, CIAO2B, REPS1, PNPT1, TOM1, TSFM, TMEM131L, TBCD, LRRC41, IPO13, PYCR2, CISD2, TRIM9, ZFR, TBCCD1, GTF2IRD1, ZNF662, SSBP1, ARHGEF9, CTR9, ERP44, FAM169A, ADIPOR2, SREBF1, LIMA1,
BCDIN3D, KREMEN2, PLP1, ZNF585A, CBR4, MYRIP, WFDC1, MTUS1, ZNF503, CDKN1B, ZFP1, TRAPPC9, SOD2, ZNF43, ANAPC5, HNRNPA1, PROS1, ZNF416, SGTB, THBS1, C1D, EAPP, CLN8, PLEKHA4, EDRF1,
PPP1R7, CLK3, MTHFD1L, CHAF1B, CC2D2A, ELMO2, KRIT1, COQ8A, ZYX, ACTR5, ARMCX6, CFAP70, MAX, AFAP1L1, AGTR2, ZSCAN22, SLC4A7, DNAJC13, RHOD, GM2A, RWDD1, ILKAP, CAPRIN2, DYNC1LI2, SNRPE,
LAMTOR5, BANF1, SLC25A39, CLCN2, GNAI2, ALG13, POLR3A, TMEM9B, TUT7, RNF223, UBN2, AP3B1, INTS4, VIM, ZDHHC1, NKD2, CHMP4B, PRRC1, SH3GL1, DBNL, TAGLN, KCNJ14, DPF2, MUC16, GATA3,
FXYD6-FXYD2, MRPL30, EVL, LSM6, SLC40A1, ZRANB2, ERCC1, PRMT9, HECTD4, PHF21A, KDM5C, GIMAP6, ATAD5, COASY, CUL1, EIF4E2, CARD14, TOMM70, ZNF84, SLC25A10, STARD10, HDDC3, HFM1, KIF14, SMIM15,
EMCN, USP22, ORAI3, TMUB2, DACH1, WWC3, ALDH1A2, ARF1, EGFL7, CUL3, DROSHA, ECI2, COPA, KEAP1, DGKH, RPL28, ETFBKMT, TRIM28, SAMD4B, NEDD4L, CCDC8, CENPQ, ABHD17B, ESR2, TP53BP1,
CYP4F12, INIP, TRIM3, KDM1B, SEC23IP, DCTPP1, PLA2G12A, MAF1, CASTOR1, SH3YL1, GALR3, SNX7, ARL6IP4, LDB3, ZBTB8A, PDXDC1, CD55, ZNF280D, ETFDH, CSF1, IFNAR2, PDPK1, MAMDC2, GNPDA2, TCEA1,
C2CD2, SEC14L2, EAF1, FXR1, ARMCX1, SLC35D1, SLC25A6, SHMT2, BRWD1, CIRSR, SAMD9L, PRKD2, CNPY3, POLI, ACP6, NSMCE2, KCNMB1, PHF8, OCRL, ILRUN, NEK2, DNAJC8, NME4, URGCP, ANXA1,
TECR, SNAP23, JADE1, ANK3, CARS1, TRIM48, COMMD4, HCST, GATAD1, ETAA1, FTH1, ANKRD9, PCSK1N, RNF149, MGLL, SPACA9, SSH3, TMEM174, TJAP1, ATG5, ZNF428, ROBO1, PERM1, CHRAC1, RPL3,
NOC3L, NUFIP2, APRT, HEATR3, POT1, IP6K2, CAPNS1, CIP2A, VAX2, SEPTIN10, GTPBP10, REXO2, ZNF511, ZNF605, PITX2, DENND4A, TIMM17B, AGK, ZNF326, PJA1, CLIP3, HSDL2, CNPPD1, GSTK1, PTER,
OR51E1, JADE2, LACTB2, GSDMC, EPDR1, AASDHPPT, TOMM20, LZTS2, ESYT1, MEN1, ADAT1, EEF1AKMT3, RRN3, NPHP3, RNF7, SLFN13, HEATR6, PRKAR1A, NUDT16, ANGPT4, BIRC2, TCF7L2, COBL, TAF3, USP32,
HOMER3, ARHGEF1, ZNF625, HMGB1, LRRC45, TPGS1, CCDC25, COLGALT1, HAUS6, HDGFL3, ZNF512, NAA38, SUPT7L, HAGH, XAF1, TADA2B, GALNT10, ABCF2, ARV1, ZNF30, PUS10, EGR2, NEMF, ZNF764, PLEK2,
AURKA, SPAG7, IL36RN, QSER1, NUDT13, MRPS11, PAIP1, IGFBP2, SNRPB2, PTMA, PMAIP1, SMARCD2, VMAC, NRSN2, DYNC1I2, ORAI1, RAB35, RFX5, TRIAP1, FAM89B, BMERB1, KRABD5, LONP2, RRAS2, OGA,
ANXA6, RGMA, SDCBP2, FANCG, DDX1, IFT20, LRIG1, BRS3, SUPT6H, RCBTB1, RBM27, RABGAP1, IFI16, PSENEN, ENPP3, GPR160, AAAS, PCTP, NFE2L2, INTS7, PRMT7, PHF1, SPTAN1, TIMP1, FNDC4,
BBS9, RGS5, PPP1R18, ABITRAM, PPP4R4, FGD5, SPIN4, WDR59, PPP2CA, NOP14, WDR4, MICAL2, VPS72, ZNF638, GNB5, TOMM40, PAPSS1, SBF2, NIPBL, SPEG, ZBED5, TBL3, RRS1, RPL7A, DPEP3,
PAFAH1B1, NOP58, YWHAZ, KRT17, RAVER2, EIF5, ADGRF5, TNFRSF1A, FASTKD4, NEK11, SNAI2, FNIP2, PACS1, PCGF1, MCUB, TEDC1, DCUN1D4, RECQL5, MTA2, PRRX2, ITGA7, CNOT1, DGKA, ZNF627, ARMC6,
ZFYVE16, CCDC32, BNIP3L, TUBB6, THAP2, QRSL1, JRK, ZNF367, IFRD1, MVB12A, FAM193B, CDYL, ZNF398, HS1BP3, AP4E1, PGLS, TRDMT1, PLEKHM2, IDH3B, ATG2A, DENND3, POLR1A, ING3, GRPEL1, RBM22,
MRPL20, ACAD11, INTS8, GIGYF2, ZDHHC4, CACNB3, TP73, THAP8, UIMC1, KIF3C, RUBCNL, ABLIM1, TOGARAM1, TRAPPC11, FCN1, NLRC4, MSRB3, MFSD11, TTF1, TMEM26, FAM161B, SMAD5, GANAB, MCRS1, PDCD11,
RIDA, SPARCL1, SIK3, ZCWPW1, UNC93B1, SH3BP5, RYR1, THAP6, TRMU, ITM2C, TSKU, SIRAL1, UBE2C, PSMB6, DDO, C1QL4, NCKAP1, BEX2, SELPLG, TMEM165, CHPT1, TMSB10, ZNF346, LDLR, KLC1,
GLO1, SLBP, ATG13, HGSNAT, IQCE, HMGA1, ZNF280B, KRT18, EXOSC3, PHLDA1, ZNF273, MYBPH, EIF3K, CYB5A, MTMR2, VAMP7, NRIP3, FAAP24, RYR2, BCL2L12, CWC25, RB1CC1, CC2D1B, ACOT2, PTCD2,
IPO7, ZNF615, CD200R1, LY6K, ADAM33, MZF1, CCDC9, USO1, SART3, NHLRC2, PDGFC, DYM, RBAK-RBAKDN, CCNYL1, TTC7A, MAP1LC3A, KCMF1, DEPTOR, SERTAD1, IRAG1, TMOD1, TMEM186, ISYNA1, SPINDOC, USP54,
PEX3, PPIP5K1, HOOK3, LPAR6, PCGF2, ZNF174, RAVER1, AP1M1, TATDN3, NFASC, DUS3L, RBM17, DDRGK1, LRFN1, EIF3B, PPP1CB, KMT5C, PRICKLE1, NUDT19, TMEM70, IFT57, XIAP, EXD2, SGO2, SMC5,
COPE, STRBP, ZNF691, PLEKHH3, DNM2, HNRNPF, BAG2, BCLAF1, TSEN54, CCDC102A, DPYD, RGS10, HMG20B, TCF12, AP1AR, UBE2Q1, HEXD, TSHZ2, ZNF660, PDE1A, PRPS2, ACOX3, MINDY4, WDR91, GJD3,
NIBAN2, FUBP3, ZDHHC5, RASGRP3, LARP4, KCNS2, CENPN, APBB1, NECTIN3, MX1, ALDH3A1, IGFBP1, TNK2, SLK, SACS, ALKBH8, TOE1, FAM76A, TINF2, KLHL27, PTGER3, TEAD4, GADD45B, SMIM12, RPL41,
YWHAQ, ELOVL5, GPBP1L1, AP1G1, RARS2, DPEP2, MINDY3, DKC1, GPN2, CDC42EP3, PSIP1, PROX2, SKA3, CHMP6, ELP2, VCP, MSL1, GTF3C1, AKR7A2, MED18, FICD, STK25, ZUP1, SGTA, SLC39A2,
CDK7, ZNF431, HDAC11, HYLS1, REST, PPIP5K2, GSTCD, CENPM, ACTA2, ITGB1, PPP1R16A, ZBTB48, UBL5, CHAC2, PLSCR1, AVIL, ZNF322, GNB2, UCN2, STX5, THAP11, PPP2R2D, USP34, CNBP, OSBPL3,
MMS22L, ANXA3, ZBED1, MRPL44, DNAJB6, PMVK, EIF3J, PLD2, DMAC2L, MIDEAS, MSH2, GET3, MYO18A, SCPEP1, RPL23, PLCB3, USP39, PRDM10, HOXC10, KLHL42, ANAPC2, RNF213, DDX3X, RAB34, OSBPL8,
RLBP1, ENOPH1, ALG9, EIF3M, TMEM258, MTCH2, FTO, PIGG, PIM2, MSL2, ZNF26, USP36, NACA, SUZ12, HRNR, SLC30A5, PPA1, STARD8, ASTN2, IFITM1, CYLD, FLYWCH2, IL17RC, PNKD, MIPEP,
BOD1L1, ATP5IF1, SYAP1, ELP3, PWWP2B, ARHGAP30, CLSTN2, PHACTR2, SNX27, ZNF433, GON7, RHBDF2, KLF8, FGFR1, KIF20A, ZNF799, PATL1, SNCA, MICALL2, POM121C, NUDT3, TNFSF13, LETMD1, TPM1, SMIM44,
UBQLNL, IDH1, TNFRSF10B, H3C7, NCBP2, SFRP4, EML3, HSPB8, HOXB4, MSH6, ANXA4, CD2AP, ZNF747, CSNK2A2, LRRN4CL, JMJD1C, PTPMT1, ARHGEF3, ATG10, CARNMT1, ABI3BP, EIF3L, SOX13, ACTG1, SENP3,
TSPAN3, CDKN2C, SERTAD3, TASP1, IL17RA, TKFC, NUDT18, POGLUT3, MRPS21, ADGRG6, GDNF, COA3, VIRMA, RANBP3, CPSF7, TCTN2, DIXDC1, PGM1, RPS27, SNUPN, HBP1, ARPC1A, SLCO2B1, NDUFS8, CAMSAP2,
KIFC1, RPS8, PLEKHH2, BLTP3B, FANCA, ADD3, A2ML1, ANKRD36B, JTB, SBSN, TBP, TMEM203, ZNF57, SLC25A17, CSK, DCAF7, FKBP3, RANBP6, MEIS1, GPER1, RTEL1, ZNF783, AKR1A1, VPS29, SPATC1L,
TLR4, ZFP36, PPP5C, MTREX, PDK4, MRPS17, NAA25, LPCAT3, MICOS10, ARRDC3, DUSP3, ISCA1, MICAL1, GEMIN7, ARHGDIA, ZMIZ2, YIPF5, KAT5, PRPF38A, BCL7B, PNRC2, RTTN, TMEM260, ALDH16A1, TGFB1I1,
PRKG1, HOXD4, IRF2BP1, TBC1D10B, SH3KBP1, UNG, ACTG2, PACSIN3, ETV3, PSMD1, TFG, LEFTY2, ZNF706, RNF138, RAB30, SETX, GSTO1, CD209, IGFBP7, DNAJC2, UBE2N, DENND5A, CREM, PGK1, ATXN10,
DHX30, NAT8, ZNF622, COA1, UNC45A, SFXN1, DYRK3, ATP6V1E2, RIN2, RNF216, EHBP1, GADD45A, DCK, ZNF823, CCND2, DDX56, HOXA3, FKBP4, GNG12, RPL15, TMEM128, SETMAR, MELTF, ZRANB3, FUNDC2,
PCGF6, ZNF41, MTMR11, DDX11, ADCY4, KPNA6, SKP1, MCM6, TANK, NTAQ1, MOCS2, MON1A, ICE1, RGS7BP, ARHGEF10, FAM174C, AHDC1, MLST8, ARL17B, SRP14, CSH2, ALPK1, NDUFV3, UTP14A, GSTM3,
ARHGAP5, STAT5A, KIF2C, DDIT4, MRPL3, AP1S2, FPGT, AEBP2, VPS50, SACK1D, OXTR, ATAD2, PTGR1, STK33, KIAA1586, ZNF646, NUP107, ABCE1, CDK20, CIBAR1, RAB22A, MFAP4, WDR90, OAT, LY96,
ZGPAT, IL17RB, RNF115, PAXIP1, LARP1B, GTF2H4, TMED7, CREB3L4, DRC3, TET1, ATOX1, YY1AP1, DIS3L2, SLC35A4, CHRDL1, FBLN2, RANGRF, NLK, DDX49, TFPT, FSBP, RPL9, OAS2, TRIT1, ARRB1,
DEK, DCTN2, STK38L, DPP4, EIF4B, TXNL4B, JMJD7, SQSTM1, SPATA20, FOXA3, BPIFB1, EIF3D, MEAF6, CEP41, SPOP, TMEM184B, OCIAD2, PAN3, ANKIB1, ST7L, MIER3, RUSC1, RMDN3, PRKAR1B, CENPA,
KYNU, MCM7, NMRAL1, HECW2, ERMAP, KBTBD3, AGGF1, NR1H2, INTS3, NUDT11, GABPB1, EXOSC8, TK1, PPIC, GBP1, R3HDM1, SMAD1, TMED4, THSD4, SDHB, YPEL5, TMEM44, ZSWIM8, C1QTNF5, CENPB,
MRPL23, ANKS6, WLS, BECN1, PPP4R2, RBBP4, AFG2B, UPF1, EMILIN1, TMEM208, DGKQ, BAG6, GPS2, LAPTM4B, SRXN1, PINX1, MSL3, IFT43, ZSCAN26, ATMIN, POU5F2, INO80B, CCDC180, SERPING1, PLAA,
PELI3, ZBTB45, PCDHB5, ASB13, CHTOP, SP4, TRAPPC1, SIPA1, DNAJC24, FKBP10, CASP4, ATRAID, BLOC1S4, USP13, ZNF419, NXT2, RTL10, ATP8B1, SPNS1, UNC119B, TTLL3, MPV17L, MAPKAPK5, ATG4D, ELL3,
CEP112, TMEM106C, CCDC9B, LENG8, AQR, SMAD6, RAB5B, PAEP, ZBTB26, KIFBP, KRTAP2-3, HYKK, MTARC2, RIC8A, TUBB4A, DHTKD1, NDP, E4F1, SUGT1, EPHX1, IGSF11, CAND1, ORMDL1, HSPA1A, P4HTM,
TRAPPC6B, RBMX, TBCB, MTA3, NOL11, RNF40, VDAC2, SP3, SHTN1, APOBEC3G, D2HGDH, MIS18BP1, ZNF573, SEPSECS, SDAD1, HELQ, ERGIC2, CD99, ZWILCH, IPCEF1, PPCS, CPXM2, DDX42, H2BC13, DHRS3,
DMKN, PYGL, ZBTB7B, SPATA24, MED20, EGLN2, SH2D3C, CDC27, ACAD9, NONO, ZNF507, SELENOW, SUB1, STARD7, TUFT1, BCL11B, IDO2, HEATR5A, COX7A1, SH2D4A, KIF23, DIABLO, HHEX, ETS1, ANKLE2,
CSRP1, LIMK2, PIK3C3, NFIB, SYTL4, APH1A, SMARCD3, NCK2, PARK7, USP1, MSANTD4, MAP7D3, RIPK1, INO80E, COX6A1, CWC27, RIMKLB, BAG1, PIH1D1, SARAF, ZNF667, JOSD2, KCNN2, HMG20A, ISM2,
PRR7, ZKSCAN2, ZFPM1, EML4, JAGN1, APOBEC3F, NELFB, DUSP4, EFHD2, DELE1, KCNMB3, TMEM234, ZNF707, RPL39L, CSH1, ALS2CL, RRP7A, SNAP47, GORASP2, COQ9, BCOR, UBE2V2, GIMAP2, ACIN1, FIP1L1,
BUD23, GCC1, DPH6, N4BP1, IER3, HMGN5, TTLL10, A4GALT, SPCS1, EZH1, DNPH1, RSPO1, ATP1A4, COX20, ZNF614, TRIM41, POLR2M, CPOX, TWSG1, ARMC8, CKAP5, TOB2, ABHD4, PKHD1L1, NGLY1,
ZBTB20, DCLRE1A, RPL10A, TACC1, MCMBP, TEN1, ASF1B, ELAVL1, TTI1, RAP1GAP2, IST1, SMU1, KANSL3, PSMB7, POLR1D, UTP25, DUSP19, PSMA2, NFKBIB, DENR, MYC, MAP3K7, MKLN1, TSTD1, LPIN1,
RNF169, SMUG1, WDHD1, EIF2D, CREBRF, RAD23B, ETNK2, SERINC2, PGM5, CYSLTR1, TBC1D22A, TRIB3, DHX9, STK11, ITPR1, JMJD6, CIRBP, WDR1, CSDE1, SLC25A3, MAMSTR, CPSF3, UBL7, DNMBP, COMMD5,
ASB2, RB1, SLC25A13, TMEM69, ILF3, NFATC2IP, TMEM158, PRPF19, SACK1F, HARS1, TMEM18, STIL, EPHB3, MDK, ZNF397, SLPI, NRGN, TCTN3, IL18BP, RNF103-CHMP3, ID4, MEF2A, SEC13, BTBD6, CAPN10,
ENTPD1, ZSCAN5A, USP46, ACAD8, NOA1, POM121, OPTN, SLC25A37, CYP4V2, ENDOG, DDX60, BCAS3, ANTKMT, NSUN5, MYL9, TYW3, NSMAF, MGAT4B, RNF123, HOXC11, NCAPG2, ARFIP2, ADNP, BBS4, CCT5,
BRIX1, ACOT13, HLA-DRB1, RAB10, CASZ1, MGP, TSC22D4, CD151, HSPA1B, TMPRSS11B, TRA2A, CHMP2B, STAT6, REEP3, SRGAP1, RMI1, GALE, OSGEPL1, PRSS23, NABP1, HBS1L, EIF2AK4, LRRC8C, FDFT1, RNASE7,
FZD6, RAP1B, CNDP2, COLEC11, ZNF211, P3H3, RBM19, WDR5, STAC2, MTHFD2, SGK1, DHRS11, TOR1AIP1, HNRNPUL1, SCAF4, SH3BP1, CALHM3, PRDX3, MRGPRF, MCOLN2, ASL, NPAS4, MRPS6, DCP1B, PREB,
ORC5, TXLNA, EEF1G, RAN, AVPI1, MED26, DCP2, BMPR1B, IFT46, USP18, CSF2RA, ACLY, PGAM4, SKIC8, ABHD17A, FRG1, PI4KA, IER5, CCDC6, MOCS3, TOB1, KCNMA1, POLG2, PALB2, NTRK1,
IFI27, THOC1, ZBED2, TMLHE, SUCLG2, DVL3, CES4A, TRPC4AP, ZNF224, VAT1, PABIR1, SEPTIN8, AHNAK2, MMP23B, UBE2Q2, KANK2, H2BC12, GTPBP4, NPDC1, FOXRED1, VAMP1, CBX6, SDF2L1, EML1, SNW1,
ARHGAP17, RNF113A, DGAT2, S100A9, ATP5PD, SSBP2, TRAPPC12, HSD3B7, MMS19, ADAMTS6, SDC4, WASHC4, MAK16, POLR1E, GYS1, FBXW5, CARD19, ZSCAN16, GSTA4, METTL16, ZDHHC12, MACROH2A2, KAZN, ZNF292, H1-2,
AP2S1, ADAMTSL5, DNASE1L1, TYW1, TTL, RGS4, CBX2, NRN1, WDR26, TMEM170A, TRAPPC14, PSMC3IP, TOR3A, ZNF365, INF2, SRSF7, UGP2, NXN, SH3BP2, SCAMP3, NIPAL3, HNRNPH3, SRSF10, OGT, ARF6,
CCN4, ARID5B, SEC31A, SF3A1, ZNF395, SRSF11, KDELR2, HSPD1, MARK3, AAGAB
